Echis carinatus: curated Gene Ontology annotations
Source: UniProt-GOA
Evidence codes: EXP inferred from experiment

extracellular region (cellular component, GO:0005576)
- P48650 (Basic phospholipase A2 homolog ecarpholin S): located in, EXP PMID:8921006
- Q90495 (Zinc metalloproteinase-disintegrin-like ecarin): located in, EXP PMID:7849037
- P81630 (Disintegrin EC3A): located in, EXP PMID:10212222
- P81631 (Disintegrin EC3B): located in, EXP PMID:10212222
